Organism: Xenopus laevis
Source: Gene Ontology annotations
Aspect: molecular function
Evidence codes: IEA electronic annotation

Genes annotated directly (1):
- tpcn1.L (two pore segment channel 1 L homeolog): enables, IEA

GO term: intracellularly phosphatidylinositol-3,5-bisphosphate-gated monatomic cation channel activity
Enables the transmembrane transfer of cations by a channel that opens when phosphatidylinositol-3,5-bisphosphate has been bound by the channel complex or one of its constituent parts.
Identifier: GO:0097682
Synonyms: intracellular phosphatidylinositol-3,5-bisphosphate-sensitive monatomic cation channel activity
Parent terms: is a intracellularly ligand-gated monoatomic ion channel activity; is a ligand-gated monoatomic cation channel activity
